Organism: Homo sapiens
Source: MSigDB 2026.2.Hs, GO biological process

Members (6):
- MIR19B1 (microRNA 19b-1)
- NOTCH1 (notch receptor 1)
- PML (PML nuclear body scaffold)
- TGFB2 (transforming growth factor beta 2)
- TNFRSF1A (TNF receptor superfamily member 1A)
- TNFRSF1B (TNF receptor superfamily member 1B)

Gene set: GOBP_REGULATION_OF_APOPTOTIC_PROCESS_INVOLVED_IN_DEVELOPMENT
regulation of apoptotic process involved in development
Exact source: GO:1904748
